Gene set: atrial cardiac muscle tissue development (GO:0003228)
Species: Danio rerio
Database: FishEnrichr library GO Biological Process GeneRIF
Set type: genes linked to the term through PubMed papers that mention both

Genes (13):
atoh8, cyp26a1, cyp26c1, fabp3, gata4, grem2b, grk3, grk5, nkx2-5, nkx2.7, nr2f1a, rhoua, si:busm1-153o2.2
